microRNA set: negative regulation of axon extension (GO:0030517)
Species: Homo sapiens
Database: miEAA, GO Annotations indirect mature

microRNAs (149):
hsa-miR-6772-3p, hsa-miR-26a-5p, hsa-miR-548at-5p, hsa-miR-6838-5p, hsa-miR-5703, hsa-miR-605-5p, hsa-miR-4434, hsa-miR-644a, hsa-miR-6842-5p, hsa-miR-448, hsa-miR-539-3p, hsa-miR-3152-5p, hsa-miR-215-5p, hsa-miR-7110-5p, hsa-miR-4476, hsa-miR-98-5p, hsa-miR-3127-3p, hsa-miR-3202, hsa-miR-4465, hsa-miR-181d-5p, hsa-miR-20a-5p, hsa-miR-3157-5p, hsa-miR-4786-5p, hsa-miR-6870-5p, hsa-miR-487a-3p,
hsa-miR-6836-3p, hsa-miR-3650, hsa-miR-7847-3p, hsa-miR-101-3p, hsa-miR-376c-3p, hsa-miR-6133, hsa-miR-15b-5p, hsa-miR-4496, hsa-miR-581, hsa-miR-7106-5p, hsa-miR-4311, hsa-miR-4482-3p, hsa-miR-3974, hsa-miR-1321, hsa-miR-6867-5p, hsa-miR-6873-5p, hsa-miR-5697, hsa-miR-183-5p, hsa-miR-513a-3p, hsa-miR-6856-5p, hsa-miR-5088-3p, hsa-miR-3926, hsa-miR-6820-5p, hsa-miR-382-3p, hsa-miR-4516,
hsa-miR-6751-5p, hsa-miR-1272, hsa-miR-550b-2-5p, hsa-miR-498-5p, hsa-miR-4448, hsa-miR-4330, hsa-miR-3148, hsa-miR-6835-5p, hsa-miR-34a-5p, hsa-miR-147a, hsa-miR-663a, hsa-miR-3190-5p, hsa-miR-377-3p, hsa-miR-192-5p, hsa-miR-3606-3p, hsa-miR-6770-5p, hsa-miR-148b-3p, hsa-miR-4756-5p, hsa-miR-338-5p, hsa-miR-181a-5p, hsa-miR-548p, hsa-miR-4691-3p, hsa-miR-218-5p, hsa-miR-497-5p, hsa-miR-590-5p,
hsa-miR-4643, hsa-miR-302c-5p, hsa-miR-6803-5p, hsa-miR-3911, hsa-miR-424-5p, hsa-miR-4728-3p, hsa-miR-4426, hsa-miR-766-5p, hsa-miR-6127, hsa-miR-4685-3p, hsa-miR-574-5p, hsa-miR-1908-5p, hsa-miR-320a-3p, hsa-miR-4287, hsa-miR-4647, hsa-miR-195-5p, hsa-miR-1297, hsa-miR-6849-3p, hsa-miR-4531, hsa-miR-99b-3p, hsa-miR-802, hsa-miR-493-3p, hsa-miR-186-5p, hsa-miR-26b-5p, hsa-miR-646,
hsa-miR-608, hsa-miR-6752-5p, hsa-miR-190a-3p, hsa-miR-4662b, hsa-miR-569, hsa-miR-7159-3p, hsa-miR-4524a-5p, hsa-miR-181b-5p, hsa-miR-296-3p, hsa-miR-335-5p, hsa-miR-16-5p, hsa-miR-4510, hsa-miR-5011-5p, hsa-miR-99a-3p, hsa-miR-21-5p, hsa-miR-132-3p, hsa-miR-33a-5p, hsa-miR-543, hsa-miR-6796-3p, hsa-miR-6876-5p, hsa-miR-513c-3p, hsa-miR-4651, hsa-miR-5590-5p, hsa-miR-5579-5p, hsa-miR-3143,
hsa-miR-3186-5p, hsa-miR-503-5p, hsa-miR-6756-3p, hsa-miR-1227-3p, hsa-miR-4739, hsa-miR-16-1-3p, hsa-miR-370-5p, hsa-miR-6749-3p, hsa-miR-6129, hsa-miR-6758-5p, hsa-miR-6787-5p, hsa-miR-15a-5p, hsa-miR-1193, hsa-miR-6130, hsa-miR-381-3p, hsa-miR-181c-5p, hsa-miR-4767, hsa-miR-4524b-5p, hsa-miR-4262, hsa-miR-4268, hsa-miR-30c-5p, hsa-miR-548s, hsa-miR-136-5p, hsa-miR-4803
